Organism: Homo sapiens
Source: Enrichr library GO Biological Process 2026
Set type: genes annotated to a Gene Ontology biological process
Resource: http://www.geneontology.org/

Genes (14):
- NOS1AP (nitric oxide synthase 1 adaptor protein)
- PDE4B (phosphodiesterase 4B)
- CACNG6 (calcium voltage-gated channel auxiliary subunit gamma 6)
- CACNB2 (calcium voltage-gated channel auxiliary subunit beta 2)
- PDE4D (phosphodiesterase 4D)
- BIN1 (bridging integrator 1)
- CACNG1 (calcium voltage-gated channel auxiliary subunit gamma 1)
- CACNA2D1 (calcium voltage-gated channel auxiliary subunit alpha2delta 1)
- CAMK2D (calcium/calmodulin dependent protein kinase II delta)
- APP (amyloid beta precursor protein)
- SESTD1 (SEC14 and spectrin domain containing 1)
- CACNB1 (calcium voltage-gated channel auxiliary subunit beta 1)
- NPPA (natriuretic peptide A)
- NOS1 (nitric oxide synthase 1)

Set: Reg of Calcium Ion Transmembrane Transport via High Voltage-Gated Calcium Channel (GO:1902514)
